# cochlea development

Organism: Homo sapiens
Source: miEAA, miRPathDB GO Biological process mature

microRNAs (2):
hsa-miR-487b-3p, hsa-miR-203a-3p
